Organism: Caenorhabditis elegans
Source: Gene Ontology annotations
Aspect: biological process
Evidence codes: IEA electronic annotation

Genes annotated directly (2):
- C13B4.1 (DOMON domain-containing protein;ascorbate ferrireductase (transmembrane)): involved in, IEA
- Y57G11A.4 (DOMON domain-containing protein): involved in, IEA

GO term: regulation of glutamate receptor signaling pathway
Any process that modulates the frequency, rate or extent of glutamate receptor signaling pathway.
Identifier: GO:1900449
Synonyms: regulation of glutamate signaling pathway; regulation of glutamate signalling pathway
Parent terms: is a regulation of signal transduction
Regulates: regulates glutamate receptor signaling pathway
